Organism: Homo sapiens
Source: Orphanet rare diseases and associated genes

Associated genes (1):
- BHLHA9 (basic helix-loop-helix family member a9): major susceptibility factor, (not yet assessed)

Disease: Tibial aplasia-ectrodactyly syndrome
A rare syndrome with limb reduction defects characterized by congenital ectrodactylous limb malformations associated with tibial aplasia or hypoplasia. Clinical presentation is highly variable and ranges from bilateral aplasia of tibiae and split-hand/split-foot deformity (tetramonodactyly or transverse hemimelia) to the mildest visible manifestation, hypoplastic big toes. Additional malformations may include distal hypoplasia or bifurcation of femora, hypo- or aplasia of ulnae, and minor anomalies such as aplasia of patellae, postaxial and intermediate polydactyly in association with split-hand deformity, and cup-shaped ears.
Identifier: ORPHA:3329
Parent terms: is a Syndrome with limb reduction defects; is a Dysostosis with combined reduction defects of upper and lower limbs; is a Ectrodactyly with and without other manifestations; is a Orofacial clefting syndrome; is a Genetic syndrome with limb reduction defects
